GO term: protein kinase CK2 complex
Species: Candidozyma auris
Database: Gene Ontology annotations
Description: A protein complex that possesses protein serine/threonine kinase activity, and contains two catalytic alpha subunits and two regulatory beta subunits. Protein kinase CK2 complexes are found in nearly every subcellular compartment, and can phosphorylate many protein substrates in addition to casein.
Identifier: GO:0005956
Synonyms: casein kinase II complex
Parent terms: is a intracellular protein-containing complex; is a serine/threonine protein kinase complex
Aspect: cellular component
Evidence codes: IEA electronic annotation

Genes annotated directly (2):
- CJI97_001659: part of, IEA
- CJI97_001512: part of, IEA
